Set: Aldosterone
Species: Homo sapiens
Database: Harmonizome dataset CTD Gene-Chemical Interactions
Description: A pregnane-based steroidal hormone produced by the outer-section (zona glomerulosa) of the adrenal cortex in the adrenal gland, and acts on the distal tubules and collecting ducts of the kidney to cause the conservation of sodium, secretion of potassium, increased water retention, and increased blood pressure. The overall effect of aldosterone is to increase reabsorption of ions and water in the kidney. (Chemical Entities of Biological Interest Ontology, CHEBI_27584)
Link: http://ctdbase.org/detail.go?type=chem&acc=D000450
Set type: chemical
Association: gene-chemical associations by manual literature curation
Measurement: association by literature curation

Genes (54):
- ABCB1 (ATP binding cassette subfamily B member 1)
- ACE (angiotensin I converting enzyme)
- ACTA2 (actin alpha 2, smooth muscle)
- AGT (angiotensinogen)
- AGTR1 (angiotensin II receptor type 1)
- AKR1D1 (aldo-keto reductase family 1 member D1)
- ALB (albumin)
- AQP2 (aquaporin 2)
- CASP3 (caspase 3)
- CCN2 (cellular communication network factor 2)
- CDH1 (cadherin 1)
- CREBBP (CREB binding lysine acetyltransferase)
- CYP11B2 (cytochrome P450 family 11 subfamily B member 2)
- DAB2 (DAB adaptor protein 2)
- DHRS3 (dehydrogenase/reductase 3)
- EDN1 (endothelin 1)
- EDNRA (endothelin receptor type A)
- FASLG (Fas ligand)
- GAS6 (growth arrest specific 6)
- GATA4 (GATA binding protein 4)
- GCLC (glutamate-cysteine ligase catalytic subunit)
- GSTP1 (glutathione S-transferase pi 1)
- HMOX1 (heme oxygenase 1)
- HPSE (heparanase)
- IL18 (interleukin 18)
- IL6 (interleukin 6)
- JAK2 (Janus kinase 2)
- MAPK1 (mitogen-activated protein kinase 1)
- MAPK14 (mitogen-activated protein kinase 14)
- MAPK3 (mitogen-activated protein kinase 3)
- MT1A (metallothionein 1A)
- MTF1 (metal regulatory transcription factor 1)
- NEDD4L (NEDD4 like E3 ubiquitin protein ligase)
- NFE2L2 (NFE2 like bZIP transcription factor 2)
- NOL3 (nucleolar protein 3)
- NPPA (natriuretic peptide A)
- NPPB (natriuretic peptide B)
- NR3C1 (nuclear receptor subfamily 3 group C member 1)
- NR3C2 (nuclear receptor subfamily 3 group C member 2)
- OLR1 (oxidized low density lipoprotein receptor 1)
- POMC (proopiomelanocortin)
- PPARG (peroxisome proliferator activated receptor gamma)
- RELA (RELA proto-oncogene, NF-kB subunit)
- SCNN1A (sodium channel epithelial 1 subunit alpha)
- SCNN1B (sodium channel epithelial 1 subunit beta)
- SCNN1G (sodium channel epithelial 1 subunit gamma)
- SERPINE1 (serpin family E member 1)
- SGK1 (serum/glucocorticoid regulated kinase 1)
- SLC12A2 (solute carrier family 12 member 2)
- SOD1 (superoxide dismutase 1)
- TGFB1 (transforming growth factor beta 1)
- TSG101 (tumor susceptibility 101)
- UGT1A10 (UDP glucuronosyltransferase family 1 member A10)
- UGT2B7 (UDP glucuronosyltransferase family 2 member B7)
